Factor 8 Deficiency, Acquired
Homo sapiens, Harmonizome dataset DisGeNET Gene-Disease Associations

Link: https://www.disgenet.org/browser/0/1/0/C0272325
Set type: disease
Association: gene-disease associations curated from genetic association studies
Measurement: genetic association by data aggregation from genome-wide association and other genetic association studies

Genes (10):
COX8A CPB2 DPP4 F2 F8 IFNG LTA OBI1 TNF VWF
